microRNA set: Rdh11
Species: Mus musculus
Database: miEAA, miRTarBase mature

microRNAs (1):
mmu-miR-136-5p
